# PMC7523182-Table 2.XLSX-Lipid Metabolism pathways-NFYC NFYC

Organism: Homo sapiens
Source: Enrichr library Rummagene transcription factors
Set type: gene sets mined from supplementary tables of open-access papers
Resource: https://rummagene.com/

Genes (13):
- ACSL5 (acyl-CoA synthetase long chain family member 5)
- ALAD (aminolevulinate dehydratase)
- CYP4F3 (cytochrome P450 family 4 subfamily F member 3)
- FABP5 (fatty acid binding protein 5)
- FABP5P3 (fatty acid binding protein 5 pseudogene 3)
- GPAT3 (glycerol-3-phosphate acyltransferase 3)
- MECR (mitochondrial trans-2-enoyl-CoA reductase)
- NEU3 (neuraminidase 3)
- PLA2G2C (phospholipase A2 group IIC)
- PLA2G5 (phospholipase A2 group V)
- PLD3 (phospholipase D family member 3)
- POMC (proopiomelanocortin)
- SREBF2 (sterol regulatory element binding transcription factor 2)

Study: PMC7523182
